layer III of area 35c
Homo sapiens, Harmonizome dataset Allen Brain Atlas Prenatal Human Brain Tissue Gene Expression Profiles

Set type: tissue
Association: gene-tissue associations by differential expression of gene across tissues
Measurement: gene expression by microarray

High expression (1640):
OR51F1, MUC21, COL7A1, THOC5, PRSS50, UBAP2L, LINC01548, WNK2, HSDL2-AS1, HS6ST1, GRID1, CEACAM7, KNG1, ALOX12B, RPS26, GAS6, LINC00442, MGRN1, AFMID, AFM, GART, KRT27, CTLA4, TMEM273, NEBL,
TMSB4Y, C1orf116, MCRS1, MTHFSD, OR9G4, RPL15, CLPTM1, CCDC185, YPEL1, CDC42BPB, SIRPD, IRF4, CD276, IQCC, ECE1, PDGFA, JPH1, KRT80, FGG, ZFTA, CBY3, TGM6, PGPEP1L, MATN1, RERE,
NLN, MRPL44, LRRC31, ZNF706, CBY2, OCIAD2, SRSF8, OR8U9, UBE2E3, ZNF76, RGS9BP, PPA1, KBTBD4, CBLN4, MANSC1, PSMD9, SLC25A38, XTBD1, NT5DC2, JPT1, NLRP4, MICAL3, ARHGEF9, CYP7A1, SLC66A2,
S100G, TNFSF11, KLHL36, APBB1, RND1, HOXB6, ARF1, FLG, RNF152, KIAA0930, CAMLG, SDR42E1, AKAP8L, UBE2M, PGBD3, EXOG, LOC100132062, MEIS3, PNPO, CYP1A1, CORO1A, ARPC3, EEF1A1P12, HOXA7, AFAP1,
SPMIP9, EPHA6, CDK5R1, SLC25A17, ARIH2, SMG8, GALNT8, FUCA1, TIMM44, RIC8A, TRAK1, SEPHS2, ZBTB24, GNAZ, SRSF6, PCDH11X, KLHDC3, AP1AR, GC, ACTR1B, JOSD1, NLRP6, PABPC3, INPP4A, DGAT2,
EEF1A1P24, TRIML2, PCSK7, UBE2J2, PMS2P9, FOXR2, SEMA4B, PABPC1, MMGT1, SEMA4A, CYP4F12, CNKSR1, MTFR1, TMEM70, ST3GAL6, FRMPD2, ANKRD52, EGLN2, NAA11, PRMT2, PRKCZ, KIAA1191, LRIG2, ARL16, PASD1,
R3HDM1, CRAMP1, NT5C3B, ARL2BP, LINC00471, LAMP3, C10orf71, MGC2889, VMA12, SCAMP1-AS1, ZNF454, TMEM144, EFCAB3, PPP1R26, EIF3I, LIMD1, ZNF510, SIGLEC9, LOC100289350, LAMTOR1, LTAP1, FAM78B, BORCS6, RTTN, LINC00598,
STK32C, RIPPLY3, CLTCL1, LOC100294362, MEPE, PANK1, IFNGR2, PDXP, IFT20, RTCA, ARHGAP1, C3orf52, DCK, SPMIP4, STARD3NL, SOBP, ZNF619, SLC35E4, SF3B4, DAP3, RHBG, DHX34, BIVM, TSEN2, MSMO1,
SNX22, BOK, LOC100130171, ASB12, FGF16, FLG2, UQCRC2, NUP42, POLL, AP5B1, DNAAF2, MAT1A, ADCK2, EXD2, COX7A2L, LINC00921, KRT19, COL9A2, CCT7, LOC646670, MAEA, CD99P1, SLC6A3, WDR46, TSC22D1,
SLC7A6, NARF, TACSTD2, UCK2, NXPE1, DYM, GAPDHS, PLEKHM2, LOC401052, CATSPERB, DEAF1, MED13L, NOB1, CLBA1, RALGPS1, FXYD3, SLC41A3, KLRD1, F11R, GSTA4, OR8U1, MAP3K19, TRIM7, GRIP1, NUBP2,
POU2F2, KAT8, PHF23, OLA1, DCAF11, RPL4, UNC79, TGFBRAP1, TRAFD1, WFDC11, KEAP1, XKR4, LSM4, SPTLC3, PRR16, SAT2, LOC388849, ZBTB34, RPP25, LOC100288315, FAM184B, RPSAP9, SETD4, ARHGAP23, POLB,
ODC1, TXNL1, SERPINB13, LYPLA1, NAGK, RGS8, ZNF121, EIPR1, MAP2K5, BCL2L1, EIF1B, CRYBA4, AP4M1, FTSJ1, SNX19, FAM171A1, MAML2, NMNAT2, ZNF277, KCNN1, BSCL2, SYBU, NFASC, SENP5, KIAA0319L,
IL4, STX3, CT47B1, TBC1D14, MAGEA2, BTBD8, MAGED4B, RBFOX2, NEXN-AS1, TOM1, ZNF79, LOC100131510, EIF4A1P6, CDIPT, ZNF44, CNP, PHLDA2, LOC100127886, SATL1, TRAPPC3, MRPL45, UBAC1, MYDGF, ZNF883, JADE2,
ARMH1, TRIM16, NGRN, ADGRF4, UPP2, CRCP, ZDBF2, GAN, RPL5, AMMECR1L, GPX2, OR2W3, TBCCD1, HIF1A, FBXW5, PRPSAP2, VHL, ADPGK, EIF2B5, BTBD9, NADK, FAM53C, ATP6V1G2, NFXL1, CRYGC,
FARSB, SAFB, WIPI2, PYDC1, DGKI, MTCH1, TAL2, MED24, RALGDS, CDK7, KDM4C, RCC1L, PIM3, MFSD8, PORCN, PEPD, TUBB8, CSDE1, EEF1G, OR6C75, ULK4, MST1L, DEPP1, ZNF280C, KIF25,
ZNF776, COQ8A, BABAM1, IGBP1, IL21, MORN4, CARS2, ARHGAP10, FAM219B, DNAJC11, ALOX12, TBC1D30, TCTA, TMC4, ABL2, PI4KB, ASIP, ERVW-1, HYLS1, LINC00896, LOC220729, LOC148430, SLAMF1, YBX1, OR4X1,
TENM4, TMEM250, B4GALT5, ATG101, SH2D4B, ZBED1, LOC100132831, CELF6, LINC00052, TNPO3, TRIM3, LINC00689, LEFTY1, ENC1, KRT23, UBE2MP1, NFX1, ING2, C8orf44, RHAG, PRKAB1, LOC100272216, SIK2, PIN4P1, LY6G5B,
GPR88, ZNG1F, WWTR1-AS1, EN1, LRRC46, WDR45, UNC119, OR5F1, B4GALT3, ALDH2, DDX43, PAFAH1B2, TUBB, PDE3B, RANBP9, SPRYD3, SLC39A10, PROC, LOC388242, FAM161A, PPP2R2D, NALCN, CCNO, DCTD, TUT7,
KCTD10, HMGB3, SYTL1, RIC3, MRPS27, DCDC1, CHLSN, BLZF1, KARS1, UTP4, ADAMTS17, C1orf185, TCHP, GALNT18, PRB1, SIRT7, PIP4K2B, ZKSCAN7, DFFB, KLK1, SRFBP1, KDF1, ZNF653, ZNF30, STK25,
EIF3L, ACR, NR5A1, BDKRB1, ANKRD54, ACAD8, PSMB5, SIRT3, ADAM22, ZMYND11, CCDC24, API5, GTF2H1, GNPNAT1, LTO1, FAAP100, BLOC1S4, GALNT11, FIBP, FAM120B, SRGAP3, ALAD, RORB, TNFAIP1, TAF11,
DNAL4, PRM2, CCDC169, RPUSD3, FKBP1B, PRMT5, MRPS2, CALM1, C12orf43, LRRC47, MYH7B, RAD21, H2BW4P, POLR3E, CNOT10, FAM221A, EXPH5, ARG2, CMPK2, CRISP1, P2RX5, MYBPHL, FKBPL, DTNB, BECN1,
CIMAP1C, RBM46, KCNA6, TRAF3, AVPR1A, ZNF835, POTEI, HDAC3, KANK2, CLDN17, TRAF4, ST6GALNAC6, CDHR3, NUB1, CC2D1B, LINC02915, EFNA3, PSMC1P4, SAE1, AZIN1, SDHA, BSPH1, WDR73, TMEM203, KCNF1,
C1QTNF8, ARCN1, SUGP2, HSP90AB1, CHN1, ZNF7, FBXO3, TRIM16L, PAPSS1, CTPS1, MMEL1, ARLN, KRT17, UBE2D1, IDS, ARMCX1, AOAH, APOB, PSMD10, IDH1, PMPCA, LMAN2L, SH3RF3-AS1, HAX1, TMEM222,
INE1, NKIRAS1, TUBA1C, IHH, KICS2, TMEM74B, CCM2, RUNDC3A, NSD3, STK40, LOC729222, THAP4, PSMB4, ERC1, SNAI2, ATP5F1A, ELL, ROBO1, AP4B1, IFNL1, PISD, RIMKLB, SMPDL3B, SUMO2, FKBP6,
MRPL10, ZUP1, SLC37A1, TECTB, CHP1, RMDN2, OCM2, EOLA1, TRAPPC4, APOBEC3H, DDX25, ZNF731P, DUS4L, OIT3, PDZK1IP1, RNF24, KIF3C, CCZ1B, PICSAR, CCDC140, TRAP1, ANKRD31, ZFP82, PDCD2, TRPS1,
RS1, CDC123, SBSN, PBDC1, ANKRD19P, DGKE, DNAJC5, ZNF250, OXGR1, MET, NANOG, SLC1A1, PRDM11, SUCLG1, SDHB, PI4KA, TMCC3, TDH, TMEM43, EIF3J, NCS1, INTS5, GPAT4, ADIPOR1, TSPYL1,
KLK7, FBXO21, TMEM35A, CCZ1, USF1, MC1R, NT5M, ALPL, ANKS3, ATP1A3, TRAPPC11, LINC01096, PAX9, HMGN3-AS1, ZNF713, EEF2, LOC100270746, PGBD5, TYW2, OSGIN1, PHTF2, TXNRD1, SRD5A1, CDKN2AIP, NRIP1,
ZNF551, CALM2, OTC, CNTD1, TNFRSF10B, L3MBTL2, LETMD1, VPS4A, MRPS18B, LINC01547, TJP3, DOK4, BMPR2, PTDSS1, MYH2, CCL28, ADAMTSL4, RHOXF1, SLITRK2, PTP4A2, EXOC3L4, LGSN, COMMD7, OR2K2, TMEM9,
HPS4, TADA2B, CYP2C8, GNB1, ATCAY, HECTD4, SMS, DDX41, REDIC1, NXPE3, STX1B, NCOA4, PNO1, CCT4, GNRHR2, HTATIP2, COPS3, GBP3, PADI2, TOMM40, CARNMT1, BSDC1, MRRF, NHP2, WIPF3,
PDSS2, LOC387820, OR4C45, EBNA1BP2, NTHL1, HARS1, CASP12, GRK2, MAPK10, PDE4D, INPP5E, COXFA4L3, BDKRB2, TTLL13, FBXO34, TMEM207, FLJ42393, C2orf15, XCL2, CD200, PROSER2, M6PR, RNF7, TTL, CCDC81,
ELP3, PPP4C, MPO, MTUS2, BACE1, DDX42, MYRIP, SPACA7, LOC100128361, DHRS13, ACTG1, TOP6BL, SRSF5, SH2D1A, ATG4B, REG3A, MFF, FAM234A, IFT122, MOB2, CLIP1, STAU2, P3H4, PDE7B, XRN2,
STC1, TTC16, ETF1, FLOT1, ARF5, HAPLN2, RBP3, TSC1, CRK, KLHL22, PGD, SDHAF2, ATG3, STK31, LAMP1, CD8A, CYTH3, SLC9A7, MYO19, CHODL, UBE2Q1, LSMEM2, LORICRIN, OR1L4, ALKBH5,
LINC01106, ZNF211, KPNA4, LINC00543, CDC34, AVL9, ZNF534, WDR82, CREB3, YKT6, MGC72080, WDCP, IFNG, EIF4A1, FBXL5, RHEBL1, TSG101, WDR25, LOX, UTP11, HSPA8, KCTD15, CDKN1B, FSCN2, BATF3,
TMEM50A, SNX9, SPATA45, FMNL1, LINC01003, PSG11, GARIN1A, TTLL11, NOS2, TSPAN13, PLCD3, FAM218A, SLC25A21-AS1, HAS1, LRRC45, HNRNPH2, ABHD18, PWWP3B, C15orf61, NRAS, CSNK1E, DTD2, MLYCD, ZDHHC13, BRF2,
ERGIC3, ARFRP1, RNASEH1, LETM2, ZNF689, CNBD1, MATCAP1, SLC45A4, KHDRBS2, BUD31, ACER2, BAP1, TSPAN17, PSMA5, TXNL4A, PRMT1, DCAF8, TCTN2, LOC93622, DPP3, COMMD9, C1orf50, BCL6, OLIG3, VDAC1P1,
PPME1, TMEM61, SARAF, CNPY3, DEGS2, GPATCH1, ECHDC1, EID2, SDHAF1, PCDHB15, SIRT6, FAAP20, GPM6A, TARP, ZCCHC14, PRPF31, RPSAP52, RAB3D, FUT1, COTL1, ACTL6B, SERP2, VPS25, TM2D3, ACTR5,
MED22, WDR27, GPAM, PLAAT5, AKIRIN1, GET1, MYL12B, ARMC10P1, ECSIT, ADIPOR2, SUGP1, TBX22, RPL3, RPP38, SLC60A1, LOC100418883, VPS45, DCN, MDH1B, C7orf25, TUBA1A, FAM167A-AS1, GOT2, TASP1, EVI5L,
PAGE4, TRIB3, STXBP2, CDIN1, RAPGEF5, SLC22A15, CD24, DDRGK1, RGS20, GABRA5, LINC00667, MPP4, AP1M2, TXNRD2, RNASEK, KCTD13, EFCAB11, SACK1F, SNAP29, RCVRN, SIAH1, BRK1, SFMBT1, ATF6, THUMPD3,
APBB3, EEF1A1, RTL6, ARPC3P3, USH1G, TMEM183A, DANCR, RBBP5, PIEZO2, NKPD1, NCLN, SCRT1, UBE2Z, NOL7, CTNNA2, VMP1, CLINT1, DNAJC9, VDAC1, SMKR1, BBS5, BRCC3, ANTKMT, GABRB3, HGSNAT,
PTPRT, FAM238C, C3orf49, LOC375196, RNF103, OTUB2, CS, PPP2CA, FAM20B, ST6GAL2, TBCB, WDR45B, CD2BP2, SPACA5, ZNF821, ZNF57, VPS29, LINC02901, BCL7B, NONO, DLL4, RABL2B, TMEM150C, PRKRA, LOC401131,
STS, BMERB1, LPAR3, APOBR, TP53BP1, TTLL1, NELL2, ABHD2, SLC35A3, ZNG1E, MAPKAPK5, TGFB2, MTF1, TMEM169, RBM15B, TCP10L, NDEL1, DEFB126, RASGRF2, GRIPAP1, PRKAG1, SEMA4F, ZNF317, OGFOD3, PYGO1,
PJA1, GBA2, PIP4P1, FHOD3, SMIM11, GLYATL1P4, C1QTNF9B, TDRD3, TTC21A, RRAGD, OTUD7B, SCP2, ZNF770, LOC731157, GKN2, ST3GAL4, SCMH1, TOR1A, MAP7, LINC00158, WIF1, SPDYE2B, DYNC1LI1, MEST, POU3F3,
ILKAP, ZNF846, TSGA10IP, HCAR3, SPINK2, CAPN14, ZC2HC1A, RERGL, EPS8, MALL, AIPL1, FAM90A12, HEXIM2, MRPS23, SRD5A2, PPP2R1A, SENP8, ARPC5, RBFA, PTPRA, UBFD1, FAM110C, POP7, ATMIN, DSTYK,
LOC729652, MIR155HG, KLHL15, SH3BP5, ACAP3, ZNF483, RPP40, AAGAB, ALKAL2, PAXIP1-DT, HTR5A, LENG1, NOP16, DDX49, BLK, GMPR2, ADAM29, ZNF839, MCOLN1, DMXL1, VPS26B, FAM184A, VMO1, STYK1, YIPF3,
CD3D, MARCHF5, LOC100133091, EDC3, TRIM69, LHFPL6, STAC, NME8, CARD10, KAT5, ASRGL1, CARS1, HIRA, C14orf132, TAF1L, IL12RB2, CNRIP1, INPP5A, ZNF205-AS1, MIR663AHG, CCL27, C20orf203, PDE5A, NRDC, EIF4BP3,
ZC3H12C, GUCD1, BLTP2, FAM86DP, ZMYND19, C12orf76, MBD5, USP27X, ARMC10, AARD, SCN2B, ZNF485, STARD8, ANKRD18DP, GCAT, PNKP, GCLM, LINC00526, XIRP1, EEF1A1P9, ITGA9, FNTB, MTPAP, CBY1, FAM227B,
C17orf58, OR51A7, GNB1L, PMM1, SH3RF3, PTP4A1, LCE1B, ZNF383, MED15, LOC643201, PABPC1P2, GTF2A1, NUP93, RAB10, UQCC4, INTS7, ZNRF1, MRAS, SLC71A1, AREG, C3orf62, CFD, ABCC4, SC5D, NOTCH1,
CHRNB4, AOX1, YJU2B, NPRL2, RAB6B, NORAD, FAM241A, CROT, NRP2, OR52N5, RABGGTA, ACSBG2, PFKM, SPRR4, FSD1, SFXN3, DUSP22, HDHD3, SNHG20, RPLP0P2, COQ10B, TTC5, TUBB2B, TIMM17A, RBM3,
PPFIA3, DEFB136, GSS, EHMT1, GSKIP, MATCAP2, PCDHA8, CLVS2, GRIN2B, SNN, CEP72, VSTM2L, BHMT, RFPL1S, TRIM27, OR51E1, KLHL11, LIMK2, PSMG2, VENTXP1, CPSF7, LHX1, KBTBD6, SLC25A21, HSD11B1L,
GORAB, LHFPL7, TMEM62, SELENOS, LOC389895, UQCC1, CCNYL1, PSME3IP1, HABP2, RHOU, KCNJ5-AS1, CCDC149, ATG16L2, LOXL3, GJB1, DPRX, CCDC122, AKR1A1, C1orf216, AKAP10, FBXW4P1, CCDC92, ASAH1, NLK, QARS,
FGF22, BID, SLC25A11, OR51B5, SLC9A3-OT1, FAM220A, BTRC, TES, PTPN9, NPC1L1, SNHG28, TOR3A, MUL1, IPPK, IRF5, RPS6KB2, MYLK4, PGP, SLC6A15, FAM167A, FSCN1, BPNT2, RAB20, CYB5R2, CSNK1G1,
SERINC2, KAT14, AP1M1, RBM14, LOC100287590, TSPAN2, TCP11, UCHL1, EIF3D, EPHX4, CLN6, LOC344967, RPUSD2, C3orf80, ZNF586, DPH2, USP21, KLHL27, MRPS11, CSTF3, TRPA1, TIGAR, DNAJB9, SMPDL3A, MTG2,
GNA14, VCPKMT, GPT2, RNF180, ZFYVE27, SOWAHC, TTLL5, SPATA6L, HS1BP3, POLR3H, RABGGTB, GDF9, GLB1L3, MYORG, SERHL, AHCY, PNMA1, LOC649294, TBC1D25, PPP4R1, TRABD2B, LRRC74BNL, OR8K5, PLEKHJ1, CCNH,
BCR, NEU1, FAM226A, HAS2, JTB, TRMT1, CDPF1, TMEM81, TRNAU1AP, ABCA10, IRF6, AKAP5, EIF2S2, NRBP1, CCDC85C, AAMP, WFDC3, NDUFV1, WDPCP, TUBGCP4, SSH1, TUFT1, ZNF829, HYAL2, ILF2,
TLE1, SNRNP35, MRPS26, ETNK2, SSTR5, ZNF548, STPG4, HINFP, MARCKSL1, LRRC8A, OR5T3, TBC1D10A, LOC100133211, DSG1, SLC38A7, STRADB, ATP9A, YPEL3, P2RY2, RRAS2, FSTL4, YARS1, NFS1, TCEAL4, SPRING1,
INTS4P1, ENOPH1, H2AC25, DYRK3, SMARCA4, TMEM38A, TBC1D7, SSX2B, AP3S2, ST7-OT3, GLRX5, AIRIM, YRDC, GATC, GALNT13, WSB2, EIF4G1, RAB39B, H6PD, NIPSNAP1, LOC100288911, STARD3, AADAT, DUOX1, DGAT2L6,
KERA, USP11, GPR176, PHF24, EIF4B, DEPTOR, TMC7, ANAPC7, MYOZ1, APBA1, ING4, RNF32-DT, PABPC5, DUSP23, PLB1, ABCF2, EIF2S1, CCNB1IP1, XCL1, RASL11B, RRP36, SLC25A44, CLUL1, ALS2, CNDP2,
THBS1, GRK6, LOC155060, METAP1, FAM157A, USP22, ZNG1A, HMGCR, TDO2, PIK3C2G, NT5DC3, EIF3IP1, RNF41, NUP210, AFG1L, SSX5, ERVMER34-1, SLC2A14, CLEC16A, CDK5, CNTN2, GTF3C5, LMF1, KLRC1, PGS1,
TMEM92, MARVELD1, SLC16A14, GRAP2, GDPD1, AGPS, ARMC9, ADAD1, RAB24, PIK3R1, PPP1R12B, GPR107, CHRFAM7A, ARFGAP3, ZDHHC16, CRKL, NIPA1, SSX9P, FMNL2, HS6ST3, GZMA, SLFN5, OSMR, CIPC, CENPS,
TOMM20, LOC728739, C6orf141, SLC25A1, C2CD2L, SPEF2, POTEKP, RPS8, MPI, IFT22, RPRD1A, KLHL40, GTF3A, ERMARD, SPINT2, CADM4, GPR161, HEBP1, LOC100287525, CRMP1, RNASEL, ZGPAT, TEAD4, B4GALT2, DUSP18,
APMAP, CHD3, SH3GLB2, CYP19A1, MAPKAPK5-AS1, SPOUT1, PDE4B, AP2M1, LHFPL2, ZNF655, GABRA6, PYM1, ZHX2, EFNB2, GSG1, PRM1, LRFN4, BEST1, AGK, PTPRN2, SNAP47, CCDC178, MED10, FAM20A, SPATA7,
DNAAF19, RAI1, DDX50, FLCN, PGBD2, RNF8, A4GNT, ZSCAN5B, LY6K, COL17A1, PSEN2, SLC43A1, DHCR7, FEN1, PSMB7, TMEM184C, SNTG1, TRMT61B, COX7B2, MAP7D2, TATDN2, RPS2P32, KLHL8, DZANK1, ERI3,
CAMK2D, NTF3, SMCO2, USP9Y, RBM12B, LOC728485, CDK3, ABHD16A, PHLPP2, POLD2, POLE4, NARS2, CCNQ, VCPIP1, STX18, DEDD2, ZBTB46, HIPK2, POLR1B, PCDHAC2, SPIDR, CAB39L, PSTPIP2, STUB1, TRPC7,
PRELID1P1, LIPJ, PDXDC1, HDHD5, MARCHF9, ZNF2, SRPK2, MTCL3, CCDC186, UBE2B, MLLT11, BZW1, LGALSL, EIF3LP3, RNF38, KCTD2, CYTH2, ALAS1, FAAH, EARS2, SSU72, ZFYVE19, SLC35D4, C21orf91, EIF2B2,
HEBP2, MPHOSPH6, SLC25A25, ST20, FAXC, CAMK2B, TMEM18, ISM1, LMTK2, PPP3CC, AMOT, SLC9D1, DNAJA3, RAB40C, TEX12, ZNF702P, VPS36, LOC646050, MAGEA1, EI24, AIDA, CYBC1, IFRD2, CFAP263, ZPR1,
SMTNL2, LNX2, CLIP2, TSLIG2, ZBTB18, STIP1, TKFC, WDR12, LOC100132261, MAP7D1, LOC100507530, PAK5, ZNF474, DNAJB5, TBX21
